# Golgi to plasma membrane transport vesicle

Organism: Candida tropicalis MYA-3404
Source: Gene Ontology annotations
Aspect: cellular component
Evidence codes: IEA electronic annotation

A transport vesicle that mediates transport from the Golgi to the plasma membrane, and fuses with the plasma membrane to release various cargo molecules, such as proteins or hormones, by exocytosis.

Genes annotated directly (1):
- SEC2 (guanine nucleotide exchange factor): located in, IEA

Identifier: GO:0070319
Synonyms: Golgi to plasma membrane constitutive secretory pathway transport vesicle; Golgi-plasma membrane transport vesicle
Parent terms: is a exocytic vesicle
